Disease: suppurative periapical periodontitis
Species: Homo sapiens
Database: Rat Genome Database disease ontology annotations
Description: Acute or chronic inflammation of tissues surrounding the apical portion of a tooth, associated with the collection of pus, resulting from infection following pulp infection through a carious lesion or as a result of an injury causing pulp necrosis. (Dorland, 27th ed)
Identifier: DOID:2562
Synonyms: apical abscess; apical alveolar abscess; apical alveolar abscesses; Apical Dentoalveolar Abscess; Apical Dentoalveolar Abscesses; Dentoalveolar abscess
Parent terms: is a periapical periodontitis; is a Abscess
Evidence codes: ISO sequence orthology

Genes annotated directly (1):
- ELANE (elastase, neutrophil expressed): ISO PMID:19913217
